# congenital stationary night blindness autosomal dominant 3

Organism: Homo sapiens
Source: Rat Genome Database disease ontology annotations
Evidence codes: EXP inferred from experiment; IAGP association of genotype and phenotype

A congenital stationary night blindness characterized by autosomal dominant inheritance that has material basis in heterozygous mutation in the GNAT1 gene on chromosome 3p21.

Genes annotated directly (1):
- GNAT1 (G protein subunit alpha transducin 1): EXP from CTD; IAGP from ClinVar; IAGP from OMIM; 4 more

Identifier: DOID:0110715
Synonyms: CSNBAD3; Nougaret type congenital stationary night blindness
Parent terms: is a congenital stationary night blindness; is a autosomal dominant disease
